Organism: Homo sapiens
Source: Human Protein Atlas

Genes (2):
- PCBP1 (poly(rC) binding protein 1)
- PCBP2 (poly(rC) binding protein 2)

Gene class: Viral RNA replication
